Organism: Homo sapiens
Source: GenCC gene-disease validity submissions

Genes (1):
- NDUFAF1 (NADH:ubiquinone oxidoreductase complex assembly factor 1): limited (autosomal recessive, Ambry Genetics); limited (autosomal recessive, Labcorp Genetics (formerly Invitae)) PMID:17557076 PMID:20818383; strong (autosomal recessive, PanelApp Australia) PMID:16218961 PMID:17557076

Disease: mitochondrial complex I deficiency, nuclear type 11
Identifier: MONDO:0032617
